Organism: Homo sapiens
Source: miEAA, miRTarBase mature

microRNAs (1):
- hsa-miR-1-3p

microRNA set: OSBPL7
